Drug-Induced Liver Injury, Chronic
Homo sapiens, Harmonizome dataset CTD Gene-Disease Associations

Link: http://ctdbase.org/detail.go?type=disease&acc=MESH:D056487
Set type: disease
Association: gene-disease associations by manual literature curation
Measurement: association by literature curation

Genes (19):
- GPT (glutamic--pyruvic transaminase)
- FABP1 (fatty acid binding protein 1)
- CPT1A (carnitine palmitoyltransferase 1A)
- GSTT1 (glutathione S-transferase theta 1)
- CEBPB (CCAAT enhancer binding protein beta)
- BAX (BCL2 associated X, apoptosis regulator)
- GSTP1 (glutathione S-transferase pi 1)
- EIF2A (eukaryotic translation initiation factor 2A)
- CASP3 (caspase 3)
- EPHX1 (epoxide hydrolase 1)
- ALB (albumin)
- CASP8 (caspase 8)
- NQO1 (NAD(P)H quinone dehydrogenase 1)
- TEX261 (testis expressed 261)
- HNF4A (hepatocyte nuclear factor 4 alpha)
- HMGB2 (high mobility group box 2)
- EIF2AK3 (eukaryotic translation initiation factor 2 alpha kinase 3)
- GSS (glutathione synthetase)
- SOD2 (superoxide dismutase 2)
